Organism: Rattus norvegicus
Source: Rat Genome Database disease ontology annotations
Evidence codes: ISO sequence orthology; ISS sequence or structural similarity

Genes annotated directly (2):
- Dgat1 (diacylglycerol O-acyltransferase 1): ISO from ClinVar PMID:25741868
- Epcam (epithelial cell adhesion molecule): ISO from CTD; ISO from OMIM; ISO from ClinVar PMID:18572020; 1 more

Disease: congenital diarrhea 5 with tufting enteropathy
A congenital diarrhea characterized by intractable diarrhea of infancy with villous atrophy, absence of inflammation, and intestinal epithelial cell dysplasia manifesting as focal epithelial tufts in the duodenum and jejunum that has material basis in homozygous or compound heterozygous mutation in the EPCAM gene on chromosome 2p21.
Identifier: DOID:0060776
Synonyms: congenital diarrhoea 5 with tufting enteropathy; congenital familial intractable diarrhea with epithelial or epithelium abnormalities; congenital familial intractable diarrhoea with epithelial or epithelium abnormalities; congenital tufting enteropathy; CTE; DIAR5
Parent terms: is a autosomal recessive disease; is a congenital diarrhea; is a Malabsorption Syndromes; is a Infantile Diarrhea
